resistance to chemicals: decreased (4,4'-dipyridyl disulfide)
Saccharomyces cerevisiae S288C, Saccharomyces Genome Database phenotype annotations

Parent terms: is a resistance to chemicals: decreased

Genes whose perturbation gives this phenotype (9):
- LPD1 (dihydrolipoyl dehydrogenase): null, classical genetics PMID:17253982
- GLR1 (glutathione-disulfide reductase GLR1): null, classical genetics PMID:17253982
- YAP1 (DNA-binding transcription factor YAP1): null, classical genetics PMID:17253982
- TRX2 (thioredoxin TRX2): null, classical genetics PMID:17253982
- GSH1 (glutamate--cysteine ligase): null, classical genetics PMID:17253982
- TRR1 (thioredoxin-disulfide reductase TRR1): null, classical genetics PMID:17253982
- SIT4 (type 2A-related serine/threonine-protein phosphatase SIT4): conditional, classical genetics, permissive temperature (25°C) PMID:18357452; null, classical genetics PMID:18357452
- GRX5 (monothiol glutaredoxin GRX5): null, classical genetics PMID:17253982
- SOD1 (superoxide dismutase SOD1): null, classical genetics PMID:17253982
